Organism: Homo sapiens
Source: Orphanet rare diseases and associated genes

Associated genes (1):
- CYP19A1 (cytochrome P450 family 19 subfamily A member 1): disease-causing germline mutation(s) (gain of function), PMID:21470988 PMID:22319526 PMID:24064691

Disease: Aromatase excess syndrome
A rare, genetic endocrine disease characterized by increased levels of estrogen due to elevated extraglandular aromatase activity. Males present with heterosexual precocious puberty which manifests with pre- or peripubertal onset of gynecomastia, premature growth spurt, accelerated bone maturation resulting in decreased adult stature, and may present mild hypogonadotropic hypogonadism. Female patients may have isosexual precocious puberty or not have any manifestations at all.
Identifier: ORPHA:178345
Parent terms: is a Rare peripheral precocious puberty; is a Genetic precocious puberty in female; is a Rare peripheral precocious puberty in female
